Organism: Homo sapiens
Source: Enrichr library Jensen COMPARTMENTS
Set type: proteins located in a subcellular compartment
Resource: http://compartments.jensenlab.org/

Genes (84):
MT-ND5, MT-ND4, NDUFV1, NDUFS3, PMPCB, NDUFA12, NDUA7, OXA1L, NDUFS6, NDUFA11, COXFA4L2, NDUFB9, COX7A2, NDUFC1, NDUFB4, NDUFA2, SDHC, COX7A2L, CYC1, NDUFA8, MT-ND1, MT-CO2, NDUFS5, NDUFA1, MT-ND4L,
UQCRH, MT-CYB, COX8C, COX4I1, NDUFS1, NDUFB1, COX5A, COXFA4L3, NDUFAB1, COX15, NDUFA13, COX6A1, NDUFS4, COX7A1, COX4I2, NDUFB11, NDUFA5, NDUFB6, COX7B, NDUFS2, COX6A2, COX7B2, NDUFA3, SURF1, UQCRQ,
NDUFA6, NDUFB7, NDUFB2, SDHD, NDUFAF1, UQCRC2, NDUFS7, NDUFB5, BCS1L, NDUFA9, FOXRED1, COX7C, UQCRC1, SDHB, WDR93, MT-ND2, COX5B, UQCR10, SDHA, NDUFV3, MT-CO1, NDUFB3, MT-ND3, NDUFA10, NDUFV2,
UQCRFS1, NDUFS8, NNT, NDUFB8, COXFA4, NDUFC2, COX8A, NDUFA7, UQCRB

Gene list: Mitochondrial respiratory chain
